Organism: Saccharomyces cerevisiae S288C
Source: Saccharomyces Genome Database phenotype annotations

Genes whose perturbation gives this phenotype (1):
- BNA2 (dioxygenase BNA2): overexpression, homozygous diploid, dramatic increase in shikimate, a metabolite of the shikimate and aromatic amino acid biosynthesis p PMID:32493904

Phenotype: chemical compound accumulation: increased (shikimate)
Parent terms: is a chemical compound accumulation: increased
